PMC11419236-media-2.pdf-38-TSC22D1_TSC22D1
Homo sapiens, Harmonizome dataset Rummagene Transcription Factor Associations 2026

Study: PMC11419236
Set type: transcription factor
Association: gene-transcription factor associations from automated text-mining of biomedical literature
Measurement: association by text-mining

Genes (106):
AAMDC, ACYP1, AHSA1, ANXA1, ARL13B, ATOX1, ATP6V1D, BAG6, BCHE, BCL2, BCR, BID, BNIP2, C1orf116, CA12, CA13, CD36, CDHR1, CDSN, CEACAM18, CHEK2, CHMP6, CLEC1B, CLEC2L, COMMD1,
CPTP, CRADD, CRYBB1, CSF1, DDX4, DGCR6, DNAJB1, DNAJC9, DNM1, EBAG9, ECHS1, EEF1D, EIF1AX, ELAC1, ELOB, ENO3, F11, FEN1, FGF21, FLI1, FTCD, FURIN, GADD45B, GATD3, GCHFR,
GLO1, GLT8D2, GP6, GPC5, GRSF1, HNRNPK, HPCAL1, IL19, IRAK1, JCHAIN, LACRT, LGMN, MAP2K1, MAP2K6, MFAP3L, NACC1, NCK2, NT5C, NTRK2, OPHN1, PEPD, PITHD1, PLAT, PLAUR, PLIN3,
PLXNB2, PPP1CC, PPP1R14A, PPP1R9B, PRTFDC1, PXN, PYY, RAP1A, REG4, RHOC, RWDD1, SART1, SATB1, SERPINF1, SHMT1, STIP1, SWAP70, TIMM8A, TINAGL1, TMED8, TNFSF10, TNPO1, TREML2, TRIM5, TXNDC15,
TXNRD1, USP25, VEGFB, WFDC12, XRCC4, ZP4
